# radial spoke

Organism: Danio rerio
Source: Gene Ontology annotations
Aspect: cellular component
Evidence codes: IEA electronic annotation; ISS sequence or structural similarity

Protein complex that links the outer microtubule doublet of a 9+2 type ciliary or flagellar axoneme with the sheath that surrounds the central pair of microtubules. Composed of a stalk that attaches to each doublet microtubule and a globular structure (spoke head) that projects toward the central pair of microtubules.

Genes annotated directly (4):
- cfap206 (cilia and flagella associated protein 206): part of, ISS
- ropn1l (rhophilin associated tail protein 1-like): part of, ISS
- rsph4a (radial spoke head component 4A): part of, IEA
- rsph9 (radial spoke head component 9): part of, IEA

Identifier: GO:0001534
Parent terms: is a protein-containing complex; part of axoneme
Child terms with annotated genes: radial spoke head (1)
